# HSFY2 (heat shock transcription factor Y-linked 2)

Organism: Homo sapiens
Source: ChEA3 tissue library, skin
Content: genes co-expressed with the factor in samples of this tissue

Co-expressed genes (300):
INSL5, RP11-308D16.1, TEX26, YBX1P7, CTC-325H20.7, RP11-483M24.2, OR13E1P, AGR3, VN1R51P, MTCO1P7, RP11-747H12.7, LRRC9, MTND4LP24, MTATP6P11, SLC16A12, SQSTM1P1, RP5-926E3.1, RP11-467J12.4, RP11-292B8.2, APOBEC4, TTC29, MTCO3P28, AC073109.2, RP11-747H12.4, TTLL9,
RP11-747H7.1, C11orf97, DNAI7, TEKT1, CRISP2, SCGB2A1, RAD17P1, CFAP144, CRH, CFAP90, SFTPA2, DRC9, RP11-321E8.8, EFHC2, IPCEF1, PPP1R42, C1orf141, CTC-303L1.1, RP11-203L2.3, DYNLRB2, RP13-383K5.4, RP4-665N4.4, RP11-402J7.2, SPDYE19P, RP11-756P10.7,
FAM181A, ZFP3, CATSPERD, FBXO36, C6orf118, RIIAD1, H4C7, VTI1BP4, FABP6, FAM216B, KCTD9P4, AL365273.1, RP11-342A23.1, RPS7P3, RP11-728K20.1, CCDC81, ANKRD45, DNALI1, MTRNR2L3, CR392000.1, AMELX, CTB-16J4.1, MS4A8, SPATA6, SPEF1,
SF3A3P1, TTLL6, AC007679.4, DNAI2, GSAP, CIMAP3, RP11-1396O13.22, ROPN1L, ZNF736P11Y, ZNF663P, SPATS1, RBM17P2, ARMC3, CTD-2020P22.1, EIF4BP2, OR7E47P, UBXN10, RP11-460N20.4, ZNF564, RPSAP67, DYNLT5, IQUB, DRC3, SUSD4, MTAPP1,
C20orf96, CCDC74B, FRMPD2B, UNC5C, C10orf55, KIF27, ZNF8-ERVK3-1, AF196972.3, ARMC2, MAML3, DNAI1, MTND4P16, MARK3P1, RP11-11A9.1, MAP6, SFR1P1, SLC4A1APP2, OR5K3, AP000857.2, RP3-509I19.6, RSPH4A, CFAP100, CRACDL, RP1-59B16.1, CFAP95,
SNRPCP3, ANKRD20A11P, FGF20, RP11-521C20.1, RPS3AP30, LRRC10B, SPMIP6, ADGB, NUDT17, CFAP161, LCA5L, ZNF519P1, CFAP276, DLEU7, SLC9C2, ZBBX, CFAP126, MTCO1P48, NPIPB7, ICA1L, HS6ST2, CCDC17, DNAH11, RPS24P14, BEND5,
CFAP73, PIGZ, CCDC78, RP11-346M5.1, RP11-639F1.3, POU2AF3, TMEM74B, AC073869.2, ERLN, SNRPCP14, LRRC70, CTAGE4, PVRIG2P, LRRC71, WDR86, LILRA4, CFAP70, MTND4P9, LRRIQ1, TMEM232, GCNT1P1, ZNF859P, SNRPCP13, ACR, TMEM14EP,
MAPK15, RP11-405F3.2, HMGB1P16, AC007875.2, OSBPL6, DCDC1, LDLRAD1, DNAH12, CATSPERE, CIMIP1, ZNF646P1, BPIFB1, CROCC2, RPS15AP18, AADAC, PRDX2P3, LRRC46, USP9YP28, KCNRG, CEP126, AC016772.4, CLCNKB, AC138517.4, RPS3AP29, SRD5A2,
CHST9, RP11-113C12.4, CABCOCO1, SNX25P1, TRDMT1, CCDC40, CFAP43, DYNLT4, SFTPB, CCDC190, NEK11, STPG2, RP11-163G10.4, ITIH4, TM2D2, AC006014.8, BBOF1, GRM5, USP51, C6, NPIPB15, CLXN, MTND5P21, ARSDP1, HSFX2,
IFT38, KIF9, RBM17P3, CD200R1L, CFAP96, AC004076.7, MTND4P23, OR7E122P, SPATA3, RP11-753B7.2, VWA3A, SDC4P, ACTR3C, BMP3, MAT1A, HYDIN, RP11-481N16.1, EPPIN, VTI1B, RD3, PLEKHS1, KIAA0825, ANKRD20A1, FMO2, ERBB4,
KB-1205A7.1, KMT5AP1, ODAD1, ECRG4, TRIM38, DNAL1, SDR42E2, STAT3, CYP4F29P, TMED10P1, STX19, MAPK10, TRAF6P1, RP1, RPS10P28, AC004019.10, RP11-96J15.2, ENPP3, CNIH2, SCGB1A1, RSPH10B, GNA14, CA1, HMGN2P46, HOATZ,
TMEM190, ABCA13, TFF3, RP11-496H1.1, RPL23P4, VN1R48P, CTB-47B8.5, RAB9BP1, TMEM231, RPL26P3, STOX1, ZNF852, CCP110, RPL13AP17, EMID1, AC022153.1, TBC1D3JP, MTERF4, IQCK, MTCO1P45, CNTN4, DTHD1, RPGRIP1L, LAIR1, ZP3RP
